# Schwann cell, Pancreas

Organism: Homo sapiens
Source: CellMarker 2.0
Tissue: Pancreas
Condition: normal

Marker genes (5):
- CDH19 (cadherin 19): experiment (PMID 33212097)
- CRYAB (crystallin alpha B): experiment (PMID 33212097)
- PMP22 (peripheral myelin protein 22): experiment (PMID 33212097)
- S100B (S100 calcium binding protein B): experiment (PMID 33212097)
- SCN7A (sodium voltage-gated channel alpha subunit 7): experiment (PMID 33212097)

Cell Ontology: CL:0002573
Papers: Single-Nucleus and In Situ RNA-Sequencing Reveal Cell Topographies in the Human Pancreas. Gastroenterology 2020 (PMID 33212097)
